FRONTOTEMPORAL DEMENTIA, CHROMOSOME 3-LINKED
Homo sapiens, DisGeNET, all sources

UMLS: C1833296
Class: Disease or Syndrome

Score 0.3 or more (1):
- CHMP2B (charged multivesicular body protein 2B)

Score below 0.1, mostly text-mined (5):
- SLC11A2 (solute carrier family 11 member 2)
- DMRT1 (doublesex and mab-3 related transcription factor 1)
- APOE (apolipoprotein E)
- HLA-DRB1 (major histocompatibility complex, class II, DR beta 1)
- SOX10 (SRY-box transcription factor 10)
